Disease: centronuclear myopathy 6 with fiber-type disproportion
Species: Homo sapiens
Database: Alliance of Genome Resources disease annotations
Description: An autosomal recessive centronuclear myopathy that is characterized by onset in infancy or early childhood of slowly progressive centronuclear myopathy that has material basis in homozygous or compound heterozygous mutation in the ZAK gene on 2q31.1.
Identifier: DOID:0111221
Synonyms: CNM6
Parent terms: is a autosomal recessive centronuclear myopathy
Evidence codes: IAGP association of genotype and phenotype

Associated genes (1):
- MAP3K20 (mitogen-activated protein kinase kinase kinase 20): implicated, IAGP
